Structure: heart (part 8 of 12)
Species: Mus musculus
Database: Alliance of Genome Resources curated wild-type expression
Identifier: EMAPA:16105
Parent terms: is a organ; part of cardiovascular system; part of heart and pericardium
Child terms with annotated genes: cardiogenic plate (55); heart mesentery (34); primitive heart tube (579); sinus venosus (91); bulbus cordis (61); common atrial chamber (143); outflow tract (396); primitive ventricle (321); atrioventricular canal (202); heart atrium (1369); bulboventricular groove (4); endocardial cushion (222); heart ventricle (1559); bulboventricular region (14); bulbar cushion (11); endocardial tissue (62); heart valve (393); aortic sinus (1); endocardial tube (77); endocardial lining (261); cardiac jelly (12); cardiac muscle tissue (631); coronary vascular plexus (6); heart blood vessel (71); heart septum (148); impulse conducting system (40); heart mesenchyme (37); cardiac fibrous skeleton (1); cardiac interstitium (8); heart valve primordium (9); heart endothelium (29); secondary heart field (74); heart apex (21); primary heart field (14); heart trabecula (119); atrioventricular sulcus (10)
Aspect: anatomical structure
Further genes annotated only to more specific terms: 370

Genes expressed here, continued:
- Ndel1: (TS22, RNA in situ) PMID:14681479
- Ndn: (TS24, knock-in reporter) PMID:10508517; (TS15, RNA in situ) PMID:24146773; 5 more
- Ndnf: (TS17, RNA in situ) PMID:26238476
- Ndrg1 (N-myc downstream regulated gene 1): (TS28, RT-PCR) PMID:25664690
- Ndrg2: (TS19, RNA in situ) PMID:22819676; (TS17, RNA in situ) PMID:22819676; 8 more
- Ndrg4: (TS28, knock-in reporter) PMID:24194600
- Ndst1: (TS28, RT-PCR) PMID:11087757
- Ndst2: (TS28, RT-PCR) PMID:11087757
- Ndst3: (TS28, RT-PCR) PMID:11087757
- Ndst4: (TS28, RT-PCR) PMID:11087757
- Ndufa10: (TS22, RNA in situ) PMID:14681479
- Ndufa13: (TS21, immunohistochemistry) PMID:17049929; (TS22, RNA in situ) PMID:14681479
- Ndufa2: (TS22, RNA in situ) PMID:14681479
- Ndufa7 (NADH:ubiquinone oxidoreductase subunit A7): (TS28, RT-PCR) PMID:15112104
- Ndufa9: (TS28, western) PMID:29988383; (TS28, western) PMID:28173120; 2 more
- Ndufab1 (NADH:ubiquinone oxidoreductase subunit AB1): (TS22, RNA in situ) PMID:14681479
- Ndufb11: (TS17, RNA in situ) PMID:16962385; (TS28, northern) PMID:16962385; 1 more
- Ndufb3 (NADH:ubiquinone oxidoreductase subunit B3): (TS22, RNA in situ) PMID:14681479
- Ndufb6: (TS28, western) PMID:17376863
- Ndufb7: (TS22, RNA in situ) PMID:14681479
- Ndufb8 (NADH:ubiquinone oxidoreductase subunit B8): (TS20, immunohistochemistry) PMID:35237793; (TS20, RT-PCR) PMID:33913477; 19 more
- Ndufb9: (TS22, RNA in situ) PMID:14681479
- Ndufs1: (TS28, knock-in reporter) PMID:24194600; (TS22, RNA in situ) PMID:14681479
- Ndufs2: (TS22, RNA in situ) PMID:14681479
- Ndufs3: (TS22, RNA in situ) PMID:14681479
- Ndufs4: (TS22, RNA in situ) PMID:14681479
- Ndufs6: (TS26, RT-PCR) PMID:39682078
- Ndufv1: (TS28, knock-in reporter) PMID:24194600; (TS28, RT-PCR) PMID:36927960
- Ndufv3 (NADH:ubiquinone oxidoreductase core subunit V3): (TS22, RNA in situ) PMID:14681479; (TS17, RNA in situ) PMID:12466854; 1 more
- Neat1: (TS28, RNA in situ) PMID:21444682; (TS27, RT-PCR) PMID:26979619; 5 more
- Neb: (TS17, RT-PCR) PMID:27166947
- Nedd1 (neural precursor cell expressed, developmentally down-regulated gene 1): (TS28, northern) PMID:8157664
- Nedd4: (TS28, RT-PCR) PMID:19164599; (TS22, RT-PCR) PMID:19164599; 4 more
- Nedd8: (TS28, western) PMID:15183309; (TS19, immunohistochemistry) PMID:12215427
- Nedd9: (TS17, western) PMID:18282814
- Nefh: (TS28, RT-PCR)
- Nefl: (TS28, RT-PCR); (TS20, RT-PCR) PMID:25190801
- Negr1: (TS22, RNA in situ) PMID:14681479
- Neil3: (TS28, RT-PCR) PMID:19170771
- Nek1: (TS28, western) PMID:25030234; (TS28, western) PMID:16603261
- Nek2: (TS27, RT-PCR) PMID:27694478; (TS26, RT-PCR) PMID:27694478
- Nek6: (TS22, RNA in situ) PMID:14681479
- Nek7: (TS22, RNA in situ) PMID:14681479; (TS28, knock-in reporter) PMID:24194600
- Nelfa: (TS28, northern) PMID:10409432
- Nemf: (TS28, knock-in reporter) PMID:24194600
- Nenf: (TS28, RT-PCR) PMID:15605373
- Neo1: (TS22, RNA in situ) PMID:14681479; (TS19, RNA in situ) PMID:9441666; 4 more
- Nepn: (TS28, RT-PCR) PMID:16990280; (TS28, western) PMID:16990280
- Neurl1b: (TS25, RNA in situ) PMID:19723503; (TS28, northern) PMID:17003037; 1 more
- Neurod6: (TS17, RNA in situ) PMID:20059953
- Nexn: (TS25, western) PMID:24866383
- Nf1: (TS21, RNA in situ) PMID:9778496; (TS20, immunohistochemistry) PMID:8314000; 11 more
- Nf2: (TS28, RT-PCR) PMID:7981675; (TS22, RNA in situ) PMID:14681479; 2 more
- Nfat5: (TS22, RT-PCR) PMID:19075228; (TS27, RT-PCR) PMID:19075228; 4 more
- Nfatc1: (TS19, RNA in situ) PMID:9515963; (TS17, RNA in situ) PMID:20059953; 18 more
- Nfatc2: (TS24, RT-PCR) PMID:17198697; (TS21, RT-PCR) PMID:17198697
- Nfatc3: (TS24, RT-PCR) PMID:17198697; (TS21, RT-PCR) PMID:17198697
- Nfatc4: (TS21, RT-PCR) PMID:17198697; (TS23, RNA in situ) PMID:21267068; 2 more
- Nfe2l1 (nuclear factor, erythroid derived 2,-like 1): (TS21, RT-PCR) PMID:11025215; (TS12, RNA in situ) PMID:11025215; 1 more
- Nfe2l2: (TS21, western) PMID:38266827; (TS28, northern) PMID:8943040; 3 more
- Nfia: (TS22, RNA in situ) PMID:14681479; (TS28, northern) PMID:9056636; 1 more
- Nfib (nuclear factor I/B): (TS17, RNA in situ) PMID:20059953; (TS15, RNA in situ) PMID:20059953; 1 more
- Nfic: (TS28, northern) PMID:9056636
- Nfil3: (TS17, RNA in situ) PMID:20059953; (TS17, RNA in situ) PMID:24146773
- Nfix: (TS28, northern) PMID:9056636; (TS22, RNA in situ) PMID:14681479
- Nfkbib: (TS19, RNA in situ) PMID:20059953; (TS21, immunohistochemistry) PMID:15923614; 1 more
- Nfkbie: (TS19, RNA in situ) PMID:20059953; (TS17, RNA in situ) PMID:20059953
- Nfkbil1: (TS15, RNA in situ) PMID:20059953; (TS17, RNA in situ) PMID:20059953; 1 more
- Nfu1: (TS28, northern) PMID:12915448
- Nfya: (TS28, western) PMID:8157699
- Ngf (nerve growth factor): (TS28, RT-PCR)
- Ngfr: (TS22, RNA in situ) PMID:14681479
- Ngrn: (TS28, northern) PMID:11118320
- Nherf1: (TS23, RNA in situ) PMID:21267068
- Nhs: (TS19, knock-in reporter) PMID:14564667; (TS20, knock-in reporter) PMID:14564667; 1 more
- Nid1: (TS28, RT-PCR); (TS20, northern) PMID:8359228; 1 more
- Nid2: (TS28, northern) PMID:12243745; (TS28, knock-in reporter) PMID:24194600
- Nif3l1: (TS28, northern) PMID:11124544
- Nin: (TS20, knock-in reporter) PMID:24194600; (TS28, knock-in reporter) PMID:24194600
- Nipal3: (TS28, northern) PMID:19738379
- Nisch: (TS28, northern) PMID:11121431; (TS28, knock-in reporter) PMID:24194600
- Nit1: (TS28, western) PMID:16864578
- Nkain4: (TS22, RNA in situ) PMID:14681479
- Nkd1: (TS28, northern) PMID:15546883; (TS28, northern) PMID:11274398; 1 more
- Nkx2-1: (TS28, RT-PCR) PMID:24939938; (TS22, RNA in situ) PMID:14681479; 1 more
- Nkx2-2: (TS19, RNA in situ) PMID:20059953; (TS17, RNA in situ) PMID:20059953
- Nkx2-3: (TS22, RT-PCR) PMID:30089653; (TS21, RT-PCR) PMID:9142493; 1 more
- Nkx2-4: (TS22, RNA in situ) PMID:14681479
- Nkx2-5: (TS15, RT-PCR) PMID:31422919; (TS15, RT-PCR) PMID:37919291; 98 more
- Nkx2-6 (NK2 homeobox 6): (TS14, RNA in situ) PMID:9545560; (TS22, RNA in situ) PMID:9621431; 2 more
- Nkx2-9: (TS28, RT-PCR) PMID:9545546
- Nkx3-1: (TS15, RNA in situ) PMID:20059953
- Nkx3-2: (TS22, RNA in situ) PMID:14681479
- Nle1: (TS28, RT-PCR) PMID:12383505; (TS28, northern) PMID:16611995
- Nlgn3: (TS28, RT-PCR) PMID:17540781
- Nlk: (TS28, northern) PMID:9448268
- Nlrp4f (NLR family, pyrin domain containing 4F): (TS28, RT-PCR) PMID:31575650
- Nmb: (TS28, knock-in reporter) PMID:24194600
- Nme1: (TS17, RNA in situ) PMID:16082520; (TS23, RNA in situ) PMID:16082520; 7 more
- Nme2: (TS21, RNA in situ) PMID:16082520; (TS26, RNA in situ) PMID:10452942; 6 more
- Nme3: (TS21, RNA in situ) PMID:16082520; (TS23, RNA in situ) PMID:16082520; 2 more
- Nme4: (TS28, northern) PMID:12383506; (TS28, RT-PCR) PMID:24587121; 3 more
- Nme6: (TS28, knock-in reporter) PMID:24194600
- Nme7: (TS22, RNA in situ) PMID:14681479
- Nmnat1: (TS26, RT-PCR) PMID:23082226
- Nmnat2: (TS26, RT-PCR) PMID:23082226
- Nmnat3: (TS26, RT-PCR) PMID:23082226
- Nmrk2: (TS28, knock-in reporter) PMID:24194600
- Nmt1: (TS28, knock-in reporter) PMID:15753093; (TS28, northern) PMID:15753093; 1 more
- Nmt2: (TS28, northern) PMID:15753093
- Nnat: (TS22, RT-PCR) PMID:20168089; (TS28, northern) PMID:7556909
- Nnt: (TS22, RNA in situ) PMID:14681479
- Noa1 (nitric oxide associated 1): (TS28, northern) PMID:16380119
- Nobox: (TS28, northern) PMID:8855241
- Noc2l: (TS28, RT-PCR) PMID:16322561
- Noc3l: (TS28, RT-PCR) PMID:11146508
- Noc4l: (TS28, RT-PCR) PMID:28012024
- Nog: (TS14, RNA in situ) PMID:19393343; (TS12, RNA in situ) PMID:25428115; 2 more
- Nol12: (TS28, northern) PMID:16430885
- Nol4l: (TS28, knock-in reporter) PMID:24194600
- Nol6: (TS28, western) PMID:11895476
- Nop10: (TS28, knock-in reporter) PMID:24194600
- Nop58: (TS28, RT-PCR) PMID:17540781
- Nos1: (TS28, RT-PCR)
- Nos1ap: (TS28, knock-in reporter) PMID:24194600
- Nos2: (TS28, RT-PCR); (TS28, RT-PCR) PMID:11304494
- Nos3: (TS28, RT-PCR); (TS28, RT-PCR) PMID:11304494; 2 more
- Notch1: (TS15, RNA in situ) PMID:1425352; (TS27, RT-PCR) PMID:12244553; 32 more
- Notch2: (TS23, RT-PCR) PMID:12244553; (TS19, RT-PCR) PMID:12244553; 8 more
- Notch3: (TS22, RNA in situ) PMID:14681479; (TS27, RT-PCR) PMID:12244553; 13 more
- Notch4: (TS23, RT-PCR) PMID:12244553; (TS23, RT-PCR) PMID:21402699; 12 more
- Nox4: (TS25, RT-PCR) PMID:16775014; (TS14, RNA in situ) PMID:16775014; 2 more
- Npc1 (NPC intracellular cholesterol transporter 1): (TS28, northern) PMID:9211850
- Npepps: (TS22, RNA in situ) PMID:14681479
- Npff: (TS28, RT-PCR) PMID:16515822
- Nphp1: (TS28, RT-PCR) PMID:10739664
- Npm3: (TS28, knock-in reporter) PMID:24194600; (TS28, northern) PMID:9177783
- Npnt: (TS25, northern) PMID:19944102; (TS22, RT-PCR) PMID:28345658
- Nppa: (TS19, RNA in situ) PMID:11335133; (TS12, RNA in situ) PMID:10882515; 53 more
- Nppb: (TS20, RT-PCR) PMID:21839733; (TS28, RT-PCR) PMID:27721024; 19 more
- Npr2: (TS22, RNA in situ) PMID:14681479
- Npr3: (TS17, RNA in situ) PMID:15196958; (TS15, RNA in situ) PMID:27056912
- Nprl3: (TS28, northern) PMID:8838797
- Nptn: (TS28, knock-in reporter) PMID:24194600
- Nptx2: (TS13, RNA in situ) PMID:18973680
- Npy1r: (TS28, northern) PMID:8530415
- Nqo1: (TS24, RT-PCR) PMID:17198697; (TS21, RT-PCR) PMID:17198697
- Nr0b1: (TS22, RNA in situ) PMID:14681479; (TS28, RT-PCR) PMID:8756567
- Nr1d1: (TS28, knock-in reporter) PMID:24194600
- Nr1d2: (TS28, northern) PMID:9620453; (TS28, northern) PMID:7838156; 1 more
- Nr1h4: (TS19, RNA in situ) PMID:20059953; (TS19, RNA in situ) PMID:24146773; 3 more
- Nr1i2: (TS19, RNA in situ) PMID:20059953
- Nr1i3: (TS17, RNA in situ) PMID:20059953
- Nr2c1: (TS17, RNA in situ) PMID:20059953
- Nr2c2: (TS28, RT-PCR); (TS28, knock-in reporter) PMID:24194600
- Nr2e1 (nuclear receptor subfamily 2, group E, member 1): (TS19, RNA in situ) PMID:20059953; (TS17, RNA in situ) PMID:20059953
- Nr2f1: (TS22, RNA in situ) PMID:7947324; (TS19, RNA in situ) PMID:7947324; 2 more
- Nr2f2: (TS28, northern) PMID:11382775; (TS24, western) PMID:9177236; 3 more
- Nr2f6: (TS22, RNA in situ) PMID:14681479
- Nr3c1: (TS17, RNA in situ) PMID:20059953; (TS28, western) PMID:18206867; 2 more
- Nr4a1: (TS28, northern) PMID:1491694
- Nr4a2: (TS22, RNA in situ) PMID:14681479
- Nr4a3: (TS28, northern) PMID:10701778; (TS28, RT-PCR) PMID:10701778
- Nr5a1: (TS17, RNA in situ) PMID:20059953
- Nr5a2: (TS28, RT-PCR) PMID:16500646
- Nr6a1: (TS28, knock-in reporter) PMID:24194600; (TS28, knock-in reporter) PMID:19164181; 1 more
- Nrap: (TS28, RT-PCR) PMID:18792955
- Nrarp: (TS28, northern) PMID:11783997
- Nras: (TS26, RT-PCR) PMID:27775065; (TS21, RT-PCR) PMID:28117393; 7 more
- Nrdc: (TS28, RT-PCR) PMID:21574244
- Nrg1: (TS14, RNA in situ) PMID:9342050; (TS20, RT-PCR) PMID:21402699; 4 more
- Nrg4: (TS23, RT-PCR) PMID:21402699; (TS20, RT-PCR) PMID:21402699; 1 more
- Nrgn: (TS28, RT-PCR) PMID:20693275
- Nrgnos: (TS28, RT-PCR) PMID:20693275
- Nrip1: (TS28, western) PMID:36927960; (TS28, RT-PCR) PMID:36927960; 3 more
- Nrip2: (TS17, RNA in situ) PMID:20059953
- Nrk: (TS23, RT-PCR) PMID:10559491; (TS22, RNA in situ) PMID:14681479
- Nrm (nurim (nuclear envelope membrane protein)): (TS20, immunohistochemistry) PMID:28600179; (TS26, western) PMID:28600179; 1 more
- Nrn1: (TS28, northern) PMID:16081067; (TS28, RT-PCR) PMID:18265009
- Nrn1l: (TS28, RT-PCR) PMID:18265009
- Nron: (TS28, northern) PMID:16141075
- Nrp1: (TS23, RNA in situ) PMID:11442635; (TS21, RNA in situ) PMID:11442635
- Nrp2: (TS26, RT-PCR) PMID:21379568; (TS28, RT-PCR) PMID:21379568; 1 more
- Nsd2: (TS21, RNA in situ) PMID:9618163
- Nsdhl: (TS28, northern) PMID:10369263; (TS22, immunohistochemistry) PMID:19631568
- Nsf: (TS27, western) PMID:37113766; (TS28, knock-in reporter) PMID:24194600
- Nsmce3: (TS17, RNA in situ) PMID:24146773; (TS17, RNA in situ) PMID:20059953; 4 more
- Nsmf: (TS28, northern) PMID:15018815
- Nsun2: (TS13, RNA in situ) PMID:23816522; (TS17, RNA in situ) PMID:23816522; 1 more
- Nsun3: (TS15, RNA in situ) PMID:23816522; (TS13, RNA in situ) PMID:23816522; 1 more
- Nsun4: (TS13, RNA in situ) PMID:23816522
- Nsun5: (TS24, western) PMID:33968922; (TS27, western) PMID:33968922; 5 more
- Nsun6: (TS13, RNA in situ) PMID:23816522; (TS15, RNA in situ) PMID:23816522
- Nsun7: (TS13, RNA in situ) PMID:23816522
- Nt5c3: (TS28, northern) PMID:11180800
- Nt5dc3: (TS28, western) PMID:15827139
- Nt5e: (TS28, RT-PCR)
- Ntan1: (TS28, RT-PCR); (TS22, RNA in situ) PMID:14681479
- Ntaq1: (TS28, knock-in reporter) PMID:24194600
- Ntf3: (TS22, RNA in situ) PMID:14681479; (TS23, northern) PMID:21787840
- Ntm (neurotrimin): (TS22, RNA in situ) PMID:14681479
- Ntn1: (TS15, RNA in situ) PMID:9226455; (TS20, RNA in situ) PMID:10381568; 1 more
- Ntn4: (TS28, northern) PMID:10940631; (TS28, RT-PCR) PMID:11038171; 1 more
- Ntng2: (TS28, northern) PMID:11804778
- Ntrk2: (TS28, northern) PMID:2555172
- Ntrk3: (TS22, RNA in situ) PMID:14681479
- Nuak1: (TS20, knock-in reporter) PMID:16715502; (TS15, knock-in reporter) PMID:16715502; 1 more
- Nub1: (TS28, knock-in reporter) PMID:24194600
- Nubp1: (TS28, northern) PMID:10486206
- Nubp2: (TS28, northern) PMID:10486206
- Nudc: (TS22, RNA in situ) PMID:14681479
- Nudt16: (TS28, northern) PMID:21070968; (TS28, western) PMID:21070968
- Nudt2: (TS22, RNA in situ) PMID:14681479
- Nudt21: (TS22, RNA in situ) PMID:14681479
- Nudt5: (TS22, RNA in situ) PMID:14681479; (TS28, knock-in reporter) PMID:24194600
- Nuf2: (TS22, RNA in situ) PMID:14681479
- Numbl: (TS28, northern) PMID:9169836
- Nup210: (TS21, RNA in situ) PMID:10469352
- Nup37: (TS28, knock-in reporter) PMID:24194600
- Nup50: (TS28, western) PMID:10891500
- Nup62 (nucleoporin 62): (TS28, knock-in reporter) PMID:24194600
- Nupr1: (TS28, RT-PCR) PMID:16374777
- Nusap1: (TS21, immunohistochemistry) PMID:20807801; (TS28, northern) PMID:20807801; 2 more
- Nutf2: (TS28, knock-in reporter) PMID:24194600
- Nwd1: (TS28, western) PMID:30004576
- Nxf1: (TS28, RT-PCR) PMID:23675524
- Nxf2: (TS28, RT-PCR) PMID:11566096
- Nxf7: (TS28, RT-PCR) PMID:11566096
- Nxn: (TS28, northern) PMID:9119370; (TS28, knock-in reporter) PMID:24194600; 1 more
- Nxpe2: (TS23, RNA in situ) PMID:21267068
- Oas1d: (TS27, RT-PCR) PMID:17567914
- Oat: (TS22, RNA in situ) PMID:14681479
- Oaz1: (TS28, RT-PCR)
- Obox1: (TS19, RNA in situ) PMID:20059953; (TS17, RNA in situ) PMID:20059953; 1 more
- Ociad1: (TS21, immunohistochemistry) PMID:12889067; (TS17, RNA in situ) PMID:12889067; 1 more
- Ocln: (TS28, RT-PCR)
- Ocrl: (TS28, western) PMID:9593760; (TS28, northern) PMID:9593760
- Odc1: (TS22, RNA in situ) PMID:14681479; (TS28, knock-in reporter) PMID:24194600
- Odf2: (TS28, RT-PCR) PMID:17078042
- Ofcc1: (TS16, RNA in situ) PMID:19766735
- Ogdh: (TS20, RT-PCR) PMID:35237793; (TS26, western) PMID:28188211; 4 more
- Ogdhl: (TS21, western) PMID:33913477; (TS21, RT-PCR) PMID:33913477
- Ogfod3: (TS28, knock-in reporter) PMID:24194600
- Ogn: (TS28, knock-in reporter) PMID:24194600
- Ogt: (TS22, RNA in situ) PMID:14681479
- Oip5os1: (TS28, RT-PCR) PMID:29887379
- Olfml3: (TS13, knock-in reporter) PMID:16172977; (TS15, knock-in reporter) PMID:16172977
- Olig2: (TS17, RNA in situ) PMID:20059953
- Olr1: (TS15, RT-PCR) PMID:22001547; (TS28, RT-PCR) PMID:18474940; 1 more
- Onecut1: (TS17, RNA in situ) PMID:24146773; (TS17, RNA in situ) PMID:20059953
- Opa1: (TS25, immunohistochemistry) PMID:15161824; (TS28, western) PMID:26472072; 1 more
- Opa3: (TS28, western) PMID:21613372; (TS28, RT-PCR) PMID:21613372
- Oprd1: (TS28, RT-PCR); (TS20, RNA in situ) PMID:9502813
- Oprk1: (TS28, RT-PCR)
- Oprl1: (TS21, RT-PCR) PMID:17198697; (TS24, RT-PCR) PMID:17198697; 1 more
- Optn: (TS22, RNA in situ) PMID:14681479; (TS28, northern) PMID:16569640; 1 more
- Or52e19b: (TS15, immunohistochemistry) PMID:26116001
- Orai1: (TS28, RT-PCR) PMID:27399837; (TS28, knock-in reporter) PMID:24194600
- Orc2 (origin recognition complex, subunit 2): (TS28, northern) PMID:8808289
- Os9: (TS22, RNA in situ) PMID:14681479
- Osbp: (TS28, RT-PCR) PMID:12215260
- Osbp2: (TS28, RT-PCR) PMID:12215260
- Osbpl10: (TS28, RT-PCR) PMID:12215260
- Osbpl11: (TS28, RT-PCR) PMID:12215260
- Osbpl1a: (TS28, RT-PCR) PMID:12215260
- Osbpl2: (TS28, RT-PCR) PMID:12215260
- Osbpl3: (TS28, RT-PCR) PMID:12215260
- Osbpl5: (TS22, RT-PCR) PMID:20168089; (TS28, RT-PCR) PMID:27399837; 2 more
- Osbpl6: (TS28, RT-PCR) PMID:12215260
- Osbpl7: (TS28, RT-PCR) PMID:12215260
- Osbpl8: (TS28, RT-PCR) PMID:27399837; (TS28, RT-PCR) PMID:12215260
- Osbpl9: (TS28, RT-PCR) PMID:12215260
- Osmr: (TS28, RNA in situ) PMID:12049776
- Osr1: (TS17, RNA in situ) PMID:26238476
- Osr2: (TS28, RT-PCR) PMID:37573958
- Ostm1: (TS28, northern) PMID:12627228
- Ostn: (TS28, RT-PCR) PMID:14523025
- Otol1: (TS28, western) PMID:20856818
- Otop1: (TS28, RT-PCR) PMID:12651873
- Otp: (TS22, RNA in situ) PMID:14681479
- Otub1 (OTU domain, ubiquitin aldehyde binding 1): (TS28, western) PMID:34793600
- Otud4 (OTU domain containing 4): (TS28, knock-in reporter) PMID:24194600
- Otud6b: (TS20, knock-in reporter) PMID:28343629; (TS28, knock-in reporter) PMID:24194600
- Otulin: (TS16, RNA in situ) PMID:23708998; (TS19, RNA in situ) PMID:23708998; 1 more
- Otx1: (TS17, RNA in situ) PMID:20059953; (TS15, RNA in situ) PMID:20059953
- Otx2: (TS28, RT-PCR) PMID:15703187; (TS22, RNA in situ) PMID:14681479; 1 more
- Oxct1: (TS26, western) PMID:28188211
- Oxr1 (oxidation resistance 1): (TS28, RT-PCR) PMID:26668325
- Oxtr: (TS28, RT-PCR) PMID:26442453
- P2rx1: (TS27, RT-PCR) PMID:16985003; (TS25, RT-PCR) PMID:16985003; 1 more
- P2rx2: (TS28, RT-PCR) PMID:16985003; (TS27, RT-PCR) PMID:16985003
- P2rx4: (TS25, RT-PCR) PMID:16985003; (TS28, knock-in reporter) PMID:24194600; 2 more
- P2rx6: (TS27, RT-PCR) PMID:16985003; (TS25, RT-PCR) PMID:16985003; 2 more
- P2rx7: (TS28, RT-PCR) PMID:16985003; (TS27, RT-PCR) PMID:16985003; 1 more
- P2ry1: (TS28, RT-PCR)
- P3h1: (TS28, RT-PCR) PMID:19652424; (TS28, northern) PMID:19652424
- P3h2: (TS28, northern) PMID:19652424; (TS28, RT-PCR) PMID:19652424
- P3h3: (TS28, RT-PCR) PMID:19652424; (TS28, northern) PMID:19652424
- P3h4: (TS27, western) PMID:23959653; (TS22, RNA in situ) PMID:14681479
- P4ha1 (procollagen-proline, 2-oxoglutarate 4-dioxygenase (proline 4-hydroxylase), alpha 1 polypeptide): (TS28, RT-PCR) PMID:41999892; (TS28, RT-PCR) PMID:31202927; 1 more
- P4ha2: (TS28, RT-PCR) PMID:41999892; (TS27, RT-PCR) PMID:41999892
- P4ha3: (TS22, RNA in situ) PMID:14681479; (TS27, RT-PCR) PMID:41999892; 1 more
- P4hb: (TS22, RNA in situ) PMID:14681479
- Pabpc1: (TS28, western) PMID:37704377; (TS28, western) PMID:28653618; 13 more
- Pacsin2: (TS28, knock-in reporter) PMID:24194600
- Pafah1b1: (TS20, knock-in reporter) PMID:13129914; (TS17, knock-in reporter) PMID:13129914; 3 more
- Pafah1b2: (TS28, RT-PCR)
- Pafah1b3: (TS28, RT-PCR)
- Pak1ip1: (TS17, RNA in situ) PMID:23935987; (TS15, RNA in situ) PMID:23935987
- Pak4: (TS28, western) PMID:22173944; (TS16, western) PMID:22173944
- Palb2: (TS28, knock-in reporter) PMID:24194600
- Pald1 (phosphatase domain containing, paladin 1): (TS15, knock-in reporter) PMID:22354871
- Palld: (TS28, RT-PCR) PMID:19730728; (TS28, RT-PCR) PMID:18924229; 8 more
- Palmd (palmdelphin): (TS15, RNA in situ) PMID:16765103
- Pals2: (TS26, RT-PCR) PMID:19075228; (TS22, RT-PCR) PMID:19075228; 2 more
- Pam: (TS17, RNA in situ) PMID:26238476
- Pank1: (TS22, RNA in situ) PMID:14681479
- Pank3 (pantothenate kinase 3): (TS28, knock-in reporter) PMID:24194600
- Panx1: (TS28, RT-PCR) PMID:31202927
- Panx2 (pannexin 2): (TS28, RT-PCR) PMID:31202927
- Panx3: (TS28, RT-PCR) PMID:31202927
- Paox: (TS28, RT-PCR) PMID:12660232
- Papola: (TS22, RNA in situ) PMID:14681479
- Pappa: (TS27, RT-PCR) PMID:14973274; (TS28, RT-PCR) PMID:21586553
- Papss1: (TS22, RNA in situ) PMID:14681479
- Papss2: (TS21, RNA in situ) PMID:17436279; (TS22, RNA in situ) PMID:14681479
- Paqr7: (TS28, knock-in reporter) PMID:24194600; (TS28, RT-PCR) PMID:18769639; 1 more
- Paqr9: (TS24, RT-PCR) PMID:20833366
- Pard3: (TS28, western) PMID:10934475; (TS28, knock-in reporter) PMID:24194600
- Parg: (TS28, knock-in reporter) PMID:24194600
- Parp1 (poly (ADP-ribose) polymerase family, member 1): (TS25, immunohistochemistry) PMID:33006225
- Parp16: (TS28, knock-in reporter) PMID:24194600
- Parp2: (TS28, northern) PMID:10364231
- Parp8: (TS28, knock-in reporter) PMID:24194600; (TS23, RNA in situ) PMID:21267068
- Parpbp: (TS28, knock-in reporter) PMID:24194600
- Parva (parvin, alpha): (TS22, RNA in situ) PMID:14681479; (TS28, northern) PMID:11171322
- Parvb: (TS22, RNA in situ) PMID:14681479
- Pask: (TS26, northern) PMID:11688972
- Patl1 (protein associated with topoisomerase II homolog 1 (yeast)): (TS28, knock-in reporter) PMID:24194600
- Patz1: (TS13, RNA in situ) PMID:22886576; (TS28, northern) PMID:10669750
- Pax3 (paired box 3): (TS20, RT-PCR) PMID:9053326; (TS15, RT-PCR) PMID:9053326; 4 more
- Pax6: (TS28, RT-PCR) PMID:15703187; (TS28, RT-PCR) PMID:28077597
- Pax8: (TS27, RNase protection) PMID:9205117; (TS17, RNA in situ) PMID:20059953
- Paxbp1: (TS17, RNA in situ) PMID:12466854; (TS22, RNA in situ) PMID:14681479; 1 more
- Pbk: (TS22, RNA in situ) PMID:14681479
- Pbld1: (TS28, RT-PCR) PMID:21441919
- Pbrm1: (TS19, RT-PCR) PMID:18508041
- Pbx1: (TS28, RT-PCR) PMID:11335119
- Pbx2: (TS28, RT-PCR) PMID:11335119
- Pbx3: (TS28, RT-PCR) PMID:11335119; (TS28, knock-in reporter) PMID:24194600
- Pbx4: (TS17, RNA in situ) PMID:20059953
- Pcbp3: (TS28, RT-PCR) PMID:12466854; (TS22, RNA in situ) PMID:14681479
- Pcdh1: (TS28, RT-PCR) PMID:18729229
- Pcdh12: (TS15, RNA in situ) PMID:18246200; (TS13, RNA in situ) PMID:18246200
- Pcdh17: (TS22, RNA in situ) PMID:14681479
- Pcdh9: (TS28, knock-in reporter) PMID:24194600
- Pcdha: (TS22, RNA in situ) PMID:14681479
- Pcdhg: (TS22, RNA in situ) PMID:14681479
- Pcgf1 (polycomb group ring finger 1): (TS28, northern) PMID:11287196; (TS19, RNA in situ) PMID:11287196; 1 more
- Pcgf5: (TS15, RNA in situ) PMID:17462595
- Pcgf6: (TS28, western) PMID:12167161
- Pck1: (TS27, western) PMID:25505152; (TS25, RT-PCR) PMID:27215380; 1 more
- Pck2: (TS22, RNA in situ) PMID:14681479; (TS27, western) PMID:25505152; 3 more
- Pcna: (TS26, western) PMID:8945939; (TS20, RT-PCR) PMID:28437249; 12 more
- Pcnt: (TS21, immunohistochemistry) PMID:16534625; (TS28, RT-PCR) PMID:12466854; 4 more
- Pcnx3: (TS28, knock-in reporter) PMID:24194600
- Pcp4: (TS28, RT-PCR) PMID:8914602; (TS28, RT-PCR) PMID:12466854
- Pcp4l1: (TS28, knock-in reporter) PMID:24194600
- Pcsk1: (TS22, RNA in situ) PMID:14681479
- Pcsk5: (TS28, knock-in reporter) PMID:24194600; (TS19, RNA in situ) PMID:16354705; 1 more
- Pcsk6: (TS15, RNA in situ) PMID:8698813; (TS17, RNA in situ) PMID:8698813
- Pctp: (TS28, RNase protection) PMID:8645232
- Pcx: (TS20, RT-PCR) PMID:35237793; (TS25, RT-PCR) PMID:27215380; 1 more
- Pcyt1a: (TS28, northern) PMID:12842190; (TS28, RT-PCR) PMID:15798219; 1 more
- Pcyt1b: (TS28, northern) PMID:12842190; (TS22, RNA in situ) PMID:14681479; 2 more
- Pcyt2 (phosphate cytidylyltransferase 2, ethanolamine): (TS22, RNA in situ) PMID:14681479; (TS28, RT-PCR) PMID:24703999
- Pdcd10: (TS17, RNA in situ) PMID:16455310
- Pdcd6ip: (TS19, western) PMID:37573008; (TS17, RT-PCR) PMID:37573008; 2 more
- Pdcd7 (programmed cell death 7): (TS17, RNA in situ) PMID:20059953
- Pde10a: (TS22, RNA in situ) PMID:14681479
- Pde1a: (TS22, RNA in situ) PMID:14681479; (TS27, RT-PCR) PMID:25852085; 3 more
- Pde1b: (TS28, RT-PCR)
- Pde1c: (TS14, RT-PCR) PMID:25852085; (TS27, RT-PCR) PMID:25852085; 3 more
- Pde2a: (TS22, RNA in situ) PMID:14681479; (TS14, RT-PCR) PMID:25852085; 4 more
- Pde3a: (TS28, RT-PCR) PMID:25852085; (TS27, RT-PCR) PMID:25852085; 4 more
- Pde3b: (TS25, RT-PCR) PMID:25852085; (TS28, knock-in reporter) PMID:24194600; 3 more
- Pde4a: (TS22, RNA in situ) PMID:14681479; (TS25, RT-PCR) PMID:25852085; 3 more
- Pde4b: (TS14, RT-PCR) PMID:25852085; (TS27, RT-PCR) PMID:25852085; 3 more
- Pde4d: (TS27, RT-PCR) PMID:25852085; (TS23, RNA in situ) PMID:24220334; 6 more
- Pde4dip: (TS28, knock-in reporter) PMID:24194600; (TS22, RNA in situ) PMID:14681479
- Pde5a: (TS22, western) PMID:25852085; (TS27, RT-PCR) PMID:25852085; 6 more
- Pde6d: (TS22, RNA in situ) PMID:14681479
- Pde7a: (TS14, RT-PCR) PMID:25852085; (TS28, RT-PCR) PMID:25852085; 4 more
- Pde7b: (TS22, RNA in situ) PMID:14681479; (TS28, northern) PMID:10872825
- Pde8a: (TS25, RT-PCR) PMID:25852085; (TS27, RT-PCR) PMID:25852085; 3 more
- Pde9a: (TS17, RNA in situ) PMID:12466854; (TS14, RT-PCR) PMID:25852085; 4 more
- Pdgfa: (TS28, knock-in reporter) PMID:25166724; (TS22, knock-in reporter) PMID:25166724; 3 more
- Pdgfb: (TS19, RT-PCR) PMID:18508041
- Pdgfc: (TS28, northern) PMID:11744381
- Pdgfra: (TS22, RNA in situ) PMID:14681479; (TS22, RNA in situ) PMID:7502236; 12 more
- Pdha1: (TS25, RT-PCR) PMID:27215380; (TS28, RT-PCR) PMID:7510589; 3 more
- Pdhb: (TS20, RT-PCR) PMID:35237793; (TS17, RT-PCR) PMID:35237793; 2 more
- Pdhx: (TS28, northern) PMID:10568747; (TS23, RNA in situ) PMID:10568747
- Pdia3: (TS28, RT-PCR)
- Pdia4: (TS28, RT-PCR) PMID:25332179
- Pdia6: (TS27, western) PMID:25332179; (TS28, western) PMID:25332179; 1 more
- Pdk1: (TS22, RNA in situ) PMID:14681479; (TS28, RT-PCR) PMID:31202927; 4 more
- Pdk2: (TS28, western) PMID:33773101; (TS25, RT-PCR) PMID:27215380
- Pdk3: (TS25, RT-PCR) PMID:27215380; (TS28, western) PMID:33773101; 1 more
- Pdk4: (TS20, RT-PCR) PMID:35237793; (TS25, RT-PCR) PMID:22154759; 6 more
- Pdlim1: (TS13, RNA in situ) PMID:11596114; (TS13, immunohistochemistry) PMID:11596114; 7 more
- Pdlim3: (TS17, RNA in situ) PMID:26238476
- Pdlim4: (TS17, RNA in situ) PMID:20059953; (TS17, RNA in situ) PMID:24146773; 2 more
- Pdlim5: (TS27, RT-PCR) PMID:40602408; (TS19, RT-PCR) PMID:40602408; 2 more
- Pdlim7: (TS24, RT-PCR) PMID:40602408; (TS17, knock-in reporter) PMID:24278323; 3 more
- Pdp2: (TS25, RT-PCR) PMID:27215380
- Pdpk1: (TS28, northern) PMID:10075713; (TS28, western) PMID:10075713
- Pdpn: (TS15, immunohistochemistry) PMID:19938109; (TS28, immunohistochemistry) PMID:35628521; 3 more
- Pdpr: (TS25, RT-PCR) PMID:27215380
- Pds5b: (TS28, RT-PCR) PMID:17652350
- Pdss1: (TS20, RT-PCR) PMID:33913477; (TS22, RT-PCR) PMID:33913477
- Pdss2: (TS20, RT-PCR) PMID:33913477; (TS22, RT-PCR) PMID:33913477
- Pdxk: (TS17, RNA in situ) PMID:12466854; (TS28, RT-PCR) PMID:12466854
- Pdzd8: (TS28, knock-in reporter) PMID:24194600
- Pdzk1: (TS27, RT-PCR) PMID:17567914
- Pdzrn3: (TS28, western) PMID:17576800; (TS28, northern) PMID:17576800
- Pear1: (TS20, RT-PCR) PMID:19915564
- Pecam1: (TS12, RT-PCR) PMID:7956830; (TS13, immunohistochemistry) PMID:10572089; 46 more
- Pecr: (TS27, RT-PCR) PMID:25505152; (TS25, RT-PCR) PMID:25505152
- Peg10: (TS28, RT-PCR) PMID:15716091; (TS22, RT-PCR) PMID:15716091; 1 more
- Peg12: (TS23, RNA in situ) PMID:21267068
- Peg3: (TS19, RNA in situ) PMID:24146773; (TS19, RNA in situ) PMID:20059953; 7 more
- Penk: (TS22, RNA in situ) PMID:14681479; (TS20, knock-in reporter) PMID:24194600; 1 more
- Pepd: (TS28, RT-PCR)
- Per1 (period circadian clock 1): (TS28, RT-PCR) PMID:35149920
- Per2: (TS28, RT-PCR) PMID:20352049; (TS26, RT-PCR) PMID:20352049; 1 more
- Perm1: (TS15, western) PMID:34029594
- Pes1: (TS28, northern) PMID:11112348; (TS28, knock-in reporter) PMID:24194600
- Pex14: (TS22, RNA in situ) PMID:14681479
- Pex26: (TS28, knock-in reporter) PMID:24194600
- Pfdn6: (TS28, knock-in reporter) PMID:24194600; (TS28, RT-PCR) PMID:15112104
- Pfkfb2: (TS25, western) PMID:25505152; (TS27, western) PMID:25505152; 1 more
- Pfkfb3: (TS22, RNA in situ) PMID:14681479
- Pfkl (phosphofructokinase, liver, B-type): (TS25, RT-PCR) PMID:27215380; (TS28, RT-PCR) PMID:12466854; 4 more
- Pfkm (phosphofructokinase, muscle): (TS22, RNA in situ) PMID:14681479; (TS22, RNA in situ) PMID:17626619; 1 more
- Pfkp: (TS26, RT-PCR) PMID:27694478; (TS27, RT-PCR) PMID:27694478; 3 more
- Pfn1: (TS28, western) PMID:11274401; (TS17, knock-in reporter) PMID:17049405; 1 more
- Pfn2: (TS28, western) PMID:11274401; (TS28, RT-PCR) PMID:11034907
- Pfpl (pore forming protein-like): (TS28, northern) PMID:10885754
- Pgam1: (TS22, RNA in situ) PMID:14681479; (TS22, RNA in situ) PMID:17626619
- Pgam2: (TS22, RNA in situ) PMID:17626619; (TS22, RNA in situ) PMID:14681479; 2 more
- Pgap2: (TS19, knock-in reporter) PMID:31232685
- Pgf: (TS28, RT-PCR) PMID:29925004; (TS28, RT-PCR) PMID:8903720
- Pgk1 (phosphoglycerate kinase 1): (TS25, RT-PCR) PMID:27215380; (TS27, RT-PCR) PMID:27694478; 7 more
- Pglyrp3: (TS28, RT-PCR) PMID:15177568
- Pglyrp4: (TS28, RT-PCR) PMID:15177568
- Pgm1: (TS15, RNA in situ) PMID:42093611; (TS15, RNA in situ); 5 more
- Pgm2: (TS25, RT-PCR) PMID:27215380
- Pgm3: (TS25, RT-PCR) PMID:27215380
- Pgrmc1: (TS22, RNA in situ) PMID:14681479
- Pgs1 (phosphatidylglycerophosphate synthase 1): (TS28, knock-in reporter) PMID:24194600
- Phc1: (TS28, northern) PMID:9009205; (TS28, western) PMID:9571155; 1 more
- Phf12: (TS28, northern) PMID:11390640
- Phf14: (TS28, northern) PMID:22730381
- Phf2: (TS22, RNA in situ) PMID:14681479
- Phf6: (TS28, northern) PMID:17698420
- Phgdh (3-phosphoglycerate dehydrogenase): (TS19, RT-PCR) PMID:36539111; (TS28, RT-PCR) PMID:36539111; 1 more
- Phka1: (TS28, RT-PCR) PMID:19075228; (TS25, RT-PCR) PMID:27215380; 3 more
- Phka2: (TS28, knock-in reporter) PMID:24194600
- Phkb: (TS25, RT-PCR) PMID:27215380
- Phkg1: (TS25, RT-PCR) PMID:27215380
- Phkg2: (TS25, RT-PCR) PMID:27215380; (TS28, knock-in reporter) PMID:24194600
- Phlda1: (TS28, northern) PMID:10594239
- Phlda2 (pleckstrin homology like domain, family A, member 2): (TS22, northern) PMID:10594239; (TS22, RT-PCR) PMID:20168089
- Phlda3: (TS28, RT-PCR) PMID:10594239; (TS28, northern) PMID:10594239; 2 more
- Phospho1: (TS28, RT-PCR) PMID:31202927
- Phyh: (TS27, northern) PMID:10686344; (TS28, northern) PMID:10686344; 2 more
- Phyhip: (TS26, northern) PMID:10686344; (TS27, northern) PMID:10686344; 2 more
- Pi4ka: (TS17, RT-PCR) PMID:25658046
- Pias1: (TS28, RT-PCR) PMID:10854042; (TS17, RNA in situ) PMID:20059953; 1 more
- Pias3: (TS28, RT-PCR) PMID:10854042
